GO term: sperm flagellum
Species: Xenopus laevis
Database: Gene Ontology annotations
Description: A microtubule-based flagellum (or cilium) that is part of a sperm, a mature male germ cell that develops from a spermatid.
Identifier: GO:0036126
Synonyms: sperm cilium; sperm tail
Parent terms: is a 9+2 motile cilium
Child terms with annotated genes: sperm midpiece (1); sperm annulus (2); sperm principal piece (1)
Aspect: cellular component
Evidence codes: IEA electronic annotation; ISS sequence or structural similarity

Genes annotated directly: located in, ISS (4):
- clxn.S (calaxin S homeolog)
- dnali1.S (dynein axonemal light intermediate chain 1 S homeolog)
- odf2.L (outer dense fiber of sperm tails 2 L homeolog)
- ttc29.L (tetratricopeptide repeat domain 29 L homeolog)

Genes annotated directly: located in, IEA (4):
dnajb13.S dnah12.L ift88.S dnah1.L

Further genes annotated to more specific terms (4):
ccdc172.L, cibar1.L, cibar1.S, spag6.L
